Gene list: Cholestasis progressive familial intrahepatic 4
Species: Homo sapiens
Database: Enrichr library Rare Diseases AutoRIF Gene Lists
Set type: genes associated with a disease
Resource: https://amp.pharm.mssm.edu/geneshot/

Genes (44):
TJP2, NPC1, LGR5, APOA1, MOK, ITCH, ABCB4, OTC, LAMP2, APOB, JAG1, NOTCH2, CDC50A, RELA, ATP8B1, NR1H4, CDC50B, ARC, CIC, HSPA8, PKHD1, BAX, GAN, IL17C, SLC25A13,
DMD, HLCS, CFTR, TG, MARS1, ERCC4, PGP, ABCC4, BCL2L1, HSD3B7, REN, ATP7B, ABCB11, APOE, ABCC2, ABCB1, VIP, MYO5B, EPCAM
